sciatic nerve
Homo sapiens, TISSUES (Jensen lab), knowledge channel; confidence from 1 to 5

The largest nerve of the body: origin, sacral plexus-L4-S3; it leaves the pelvis through the greater sciatic foramen; branches, divides into the tibial and common peroneal nerves, usually in lower third of thigh; distribution-see individual branches, in this table; modality, general sensory and motor.

Identifier: BTO:0001221
Parent terms: is a nerve
Aspect: BrendaTissueOBO

Genes annotated directly: confidence 4, UniProtKB-RC (5):
CNTF, KLK3, MYH14, SBF2, SH3TC2
